Transcription factor: SIP4 (Sip4p)
Organism: Saccharomyces cerevisiae
Source: TFLink, small- and large-scale evidence

Targets (192):
ABF2, ACS1, ADD66, ADE1, ADH2, ALF1, APC2, AQR1, ARC35, ARG80, ARP6, ATC1, ATO2, ATP11, AZR1, BAS1, BAT2, CCS1, CDA2, CDC21, CDC25, CDC40, CKS1, CLN1, COX5B,
CRP1, DAL5, DCN1, DCP2, DMA2, DNF3, DOG2, DPL1, DRE2, DSN1, ECM34, EDC2, ESL2, ETR1, ETT1, FBP1, FEN2, FPK1, FRE8, FRT1, GCV1, GCV2, GCV3, GDH3, GIM5,
GPX2, GUK1, GUS1, GZF3, HIM1, HMLALPHA2, HMO1, HPM1, ICL1, ICT1, IGO1, IME1, IMH1, INP54, IRA1, IRA2, IRC23, IRC4, ISU2, KIN1, KIN3, KIN4, LCB4, LCL3, LEU9,
LOA1, LSM3, MAK32, MDH2, MDH3, MDM10, MDM30, MDY2, MET14, MIC27, MLS1, MRPL37, MRPL4, MRPL9, MSB3, MSC6, MSH1, MSS1, NDE1, NET1, NIT3, NRG1, NSA1, NUP159, OCH1,
OPY1, OYE2, PAU12, PAU20, PCK1, PCL1, PDR17, PET117, PEX7, PFK27, PGI1, PLP1, PML39, PNO1, PRE5, PRM4, PRO3, PUP2, PYC1, RBL2, RCF2, REH1, REI1, RFA2, RIM11,
RKI1, RNA1, ROT1, ROY1, RPC34, RPC37, RPN10, RPS1B, RPS4A, RPS4B, RPS7A, RPS7B, RRI1, RRN5, RSM19, RTS3, SAM4, SEC72, SEN1, SET5, SFC1, SHP1, SIP4, SIP5, SKI2,
SKM1, SMB1, SPO20, SPO71, SPS18, SPS2, SRB4, SRB7, SSS1, STB1, SWI1, SWP82, SWS2, TAZ1, TDA1, TFB2, TIP1, TIP20, TRF5, TRM13, TRM8, TSC10, TY5A, UBA4, UBP11,
UFE1, VPS28, VPS51, VPS54, VTI1, WHI2, WTM2, XRS2, YAF9, YAP1, YCK1, YPT6, YRA2, YRF1-2, YSP2, YUR1, ZDS2
